Relations of Homo sapiens ST7L in curated interaction databases, through Pathway Commons

ST7L interacts with ABCA2 (BioGRID) [PMID 33961781]; C3orf52 (BioGRID) [PMID 33961781]; CHRND (IntAct/BioGRID) [PMID 28514442, 33961781]; ENTREP3 (IntAct/BioGRID) [PMID 28514442]; GABRA6 (IntAct/BioGRID) [PMID 28514442, 33961781]; GABRD (IntAct/BioGRID) [PMID 28514442]; IL17RB (IntAct/BioGRID) [PMID 28514442, 33961781]; KCNA2 (BioGRID) [PMID 33961781]; KCNS3 (IntAct/BioGRID) [PMID 28514442, 33961781]; KIR3DL2 (IntAct/BioGRID) [PMID 28514442, 33961781]; LRRN2 (IntAct/BioGRID) [PMID 28514442, 33961781]; MACO1 (BioGRID) [PMID 33961781]; MARCHF4 (BioGRID) [PMID 33961781]; MCOLN3 (IntAct/BioGRID) [PMID 26186194, 28514442, 33961781]; MS4A15 (BioGRID) [PMID 33961781]; OR10H2 (BioGRID) [PMID 33961781]; PCDHB11 (IntAct/BioGRID) [PMID 28514442, 33961781]; PCDHB6 (BioGRID) [PMID 33961781]; PCDHB7 (IntAct/BioGRID) [PMID 28514442, 33961781]; PCDHGB4 (IntAct/BioGRID) [PMID 28514442, 33961781]; PCDHGC4 (BioGRID) [PMID 33961781]; PTCHD3 (BioGRID) [PMID 33961781]; RNF170 (IntAct/BioGRID) [PMID 28514442, 33961781]; RNF185 (IntAct/BioGRID) [PMID 28514442]; RNF5 (BioGRID) [PMID 33961781].
ST7L interacts with RXFP1 (BioGRID) [PMID 33961781]; SCAP (BioGRID) [PMID 33961781]; SIDT2 (BioGRID) [PMID 33961781]; SLC17A2 (IntAct/BioGRID) [PMID 28514442, 33961781]; SLC39A8 (IntAct/BioGRID) [PMID 28514442, 33961781]; SLC4A8 (IntAct/BioGRID) [PMID 28514442, 33961781]; SLCO4C1 (BioGRID) [PMID 33961781]; SOX2 (BioGRID) [PMID 34732716]; ST7 (BioGRID) [PMID 33961781]; TNFRSF10A (IntAct/BioGRID) [PMID 28514442]; TTYH1 (BioGRID) [PMID 33961781]; ZNRF4 (IntAct/BioGRID) [PMID 28514442, 33961781].